Organism: Canis lupus familiaris
Source: Gene Ontology annotations
Aspect: molecular function
Evidence codes: IEA electronic annotation

Genes annotated directly: enables, IEA (4):
ACE, DPEP2, RCE1, TPP2

Further genes annotated to more specific terms (87):
ACE2, ACTMAP, ADAM10, AGBL1, AGBL2, AGBL3, AGBL5, AGTPBP1, ANPEP, AOPEP, APEH, BEND5, BLMH, CNDP1, CNDP2, CPA1, CPA2, CPA3, CPA4, CPA5, CPA6, CPB1, CPB2, CPD, CPE,
CPM, CPN1, CPO, CPQ, CPVL, CPXM1, CPXM2, CPZ, CTSA, CTSC, CTSH, CTSZ, DNPEP, DPEP1, DPP3, DPP4, DPP7, DPP8, DPP9, ENPEP, ERAP1, ERMP1, FAP, FOLH1B, HPN,
JMJD7, KDM8, LAP3, LNPEP, LOC119878448, LTA4H, LVRN, MATCAP1, METAP1, METAP1D, METAP2, MINDY1, MINDY2, MMP14, MMP16, NAALAD2, NAALADL1, NPEPPS, NUDT16, PEPD, PLBD1, PM20D2, PRCP, PREP, PRSS16,
RNPEP, RNPEPL1, SCPEP1, SCRN1, SCRN2, SCRN3, TPP1, TRHDE, VASH1, XPNPEP1, XPNPEP2, XPNPEP3

GO term: exopeptidase activity
Catalysis of the hydrolysis of a peptide bond not more than three residues from the N- or C-terminus of a polypeptide chain, in a reaction that requires a free N-terminal amino group, C-terminal carboxyl group or both.
Identifier: GO:0008238
Parent terms: is a peptidase activity
Child terms with annotated genes: aminopeptidase activity (28); carboxypeptidase activity (36); metalloexopeptidase activity (59); dipeptidyl-peptidase activity (12); peptidyl-dipeptidase activity (2); dipeptidase activity (12); cysteine-type exopeptidase activity (8); serine-type exopeptidase activity (10)
